# monooxygenase activity

Organism: Gallus gallus
Source: Gene Ontology annotations
Aspect: molecular function
Evidence codes: IBA biological aspect of ancestor; IDA direct assay; IEA electronic annotation

Catalysis of the incorporation of one atom of molecular oxygen (O2) into the substrate and the reduction of the other atom of O2 to water.

Genes annotated directly (6):
- BCO1 (beta-carotene oxygenase 1): enables, IDA (occurs in intestine) PMID:12468597
- CYP1A1 (cytochrome P450, family 1, subfamily A, polypeptide 1): enables, IDA (occurs in kidney; occurs in liver; has input uroporphyrinogen; has output uroporphyrin; part of response to 3-methylcholanthrene) PMID:9224771; IEA
- CYP26A1 (cytochrome P450 family 26 subfamily A member 1): enables, IEA; IBA
- CYP26B1 (cytochrome P450 family 26 subfamily B member 1): enables, IEA; IBA
- CYP26C1 (cytochrome P450 family 26 subfamily C member 1): enables, IEA; IBA
- FOXRED2 (FAD dependent oxidoreductase domain containing 2): enables, IBA

Genes annotated directly: enables, IEA (55):
- PAH (phenylalanine hydroxylase)
- TBXAS1 (thromboxane A synthase 1)
- CYP4V2 (cytochrome P450 family 4 subfamily V member 2)
- CYP19A1 (cytochrome P450 family 19 subfamily A member 1)
- CYP21A1 (cytochrome P450 family 21 subfamily A member 2)
- CYP20A1 (cytochrome P450 family 20 subfamily A member 1)
- TPH1 (tryptophan hydroxylase 1)
- CYP2AB5 (cytochrome P450, family 2, subfamily AB, polypeptide 5)
- CYP2C23a (cytochrome P450, family 2, subfamily C, polypeptide 23a)
- DBH (dopamine beta-hydroxylase)
- THL (tyrosine hydroxylase)
- CYP2AB3 (cytochrome P450, family 2, subfamily AB, polypeptide 3)
- ACKR2 (atypical chemokine receptor 2)
- CYP2AC1 (cytochrome P450, family 2, subfamily AC, polypeptide 1)
- FMO4 (flavin containing monooxygenase 4)
- CYP27A1 (cytochrome P450 family 27 subfamily A member 1)
- COQ7 (coenzyme Q7, hydroxylase)
- CYP3A5 (cytochrome P450 family 3 subfamily A member 5)
- CYP2AB2 (cytochrome P450, family 2, subfamily AB, polypeptide 2)
- CYP1A2 (cytochrome P450, family 1, subfamily A, polypeptide 2)
- CYP1C1 (cytochrome P450 family 1 subfamily C polypeptide 1)
- CYP2AC7 (cytochrome P450, family 2, subfamily AC, polypeptide 7)
- CYP2AB1 (cytochrome P450, family 2, subfamily AB, polypeptide 1)
- CYP11A1 (cytochrome P450 family 11 subfamily A member 1)
- CYP2U1 (cytochrome P450 family 2 subfamily U member 1)
- CYP2W2 (cytochrome P450, family 2, subfamily W, polypeptide 2)
- CYP3A4 (cytochrome P450 family 3 subfamily A member 4)
- TPH2 (tryptophan hydroxylase 2)
- CYP2W1 (cytochrome P450 family 2 subfamily W member 1)
- CYP7B1 (cytochrome P450 family 7 subfamily B member 1)
- CYP1B1 (cytochrome P450 family 1 subfamily B member 1)
- CYP27C1 (cytochrome P450 family 27 subfamily C member 1)
- CYP24A1 (cytochrome P450 family 24 subfamily A member 1)
- CYP2J19 (cytochrome P450, family 2, subfamily J, polypeptide 19)
- CYP46A1 (cytochrome P450 family 46 subfamily A member 1)
- CYP4F11 (cytochrome P450 family 4 subfamily F member 11)
- CYP39A1 (cytochrome P450 family 39 subfamily A member 1)
- CYP2J23 (cytochrome P450, family 2, subfamily J, polypeptide 23)
- TH (tyrosine hydroxylase)
- PAM (peptidylglycine alpha-amidating monooxygenase)
- CYP2AB4 (cytochrome P450, family 2, subfamily AB, polypeptide 4)
- CYP2R1 (cytochrome P450 family 2 subfamily R member 1)
- CYP7A1 (cytochrome P450 family 7 subfamily A member 1)
- CYP2AC2 (cytochrome P450, family 2, subfamily AC, polypeptide 2)
- CYP2C23b (cytochrome P450 family 2 subfamily C member 23b)
- JMJD7 (jumonji domain containing 7)
- CYP2D6 (cytochrome P450 family 2 subfamily D member 6)
- MOXD1 (monooxygenase DBH like 1)
- CYP17A1 (cytochrome P450 family 17 subfamily A member 1)
- A0A8V1A6M7
- CYP2C18L (cytochrome P450 2C18 like)
- CYP2C18 (cytochrome P450 family 2 subfamily C member 18)
- LOC121106452 (cytochrome P450 2J2-like)
- CYP51A1 (cytochrome P450 family 51 subfamily A member 1)
- CYP4A22 (cytochrome P450 family 4 subfamily A member 22)

Further genes annotated to more specific terms (22):
- AGMO (alkylglycerol monooxygenase)
- CH25H (cholesterol 25-hydroxylase)
- COQ6 (coenzyme Q6, monooxygenase)
- DM5L (dimethylaniline monooxygenase [N-oxide-forming] 5-like)
- DOHH (deoxyhypusine hydroxylase/monooxygenase)
- FA2H (fatty acid 2-hydroxylase)
- FMO3 (flavin containing monooxygenase 3)
- HMOX1 (heme oxygenase 1)
- HMOX2 (heme oxygenase 2)
- KMO (kynurenine 3-monooxygenase)
- LOC100857694 (flavin containing monooxygenase 5)
- MICAL1 (microtubule associated monooxygenase, calponin and LIM domain containing 1)
- MICAL2 (microtubule associated monooxygenase, calponin and LIM domain containing 2)
- MICAL3 (microtubule associated monooxygenase, calponin and LIM domain containing 3)
- MIOX (myo-inositol oxygenase)
- MSMO1 (methylsterol monooxygenase 1)
- NOS1 (nitric oxide synthase 1)
- NOS2 (nitric oxide synthase 2)
- NOS3 (nitric oxide synthase 3)
- SQLE (squalene epoxidase)
- TYR (tyrosinase)
- TYRP1 (tyrosinase related protein 1)

Identifier: GO:0004497
Parent terms: is a oxidoreductase activity
Child terms with annotated genes: arachidonate monooxygenase activity (5); steroid hydroxylase activity (20); retinoic acid 4-hydroxylase activity (4); 3-demethoxyubiquinol 3-hydroxylase activity (1); oxidoreductase activity, acting on paired donors, with incorporation or reduction of molecular oxygen, NAD(P)H as one donor, and incorporation of one atom of oxygen (14); oxidoreductase activity, acting on paired donors, with incorporation or reduction of molecular oxygen, reduced flavin or flavoprotein as one donor, and incorporation of one atom of oxygen (39); oxidoreductase activity, acting on paired donors, with incorporation or reduction of molecular oxygen, reduced iron-sulfur protein as one donor, and incorporation of one atom of oxygen (3); oxidoreductase activity, acting on paired donors, with incorporation or reduction of molecular oxygen, reduced pteridine as one donor, and incorporation of one atom of oxygen (6); oxidoreductase activity, acting on paired donors, with incorporation or reduction of molecular oxygen, reduced ascorbate as one donor, and incorporation of one atom of oxygen (3); oxidoreductase activity, acting on paired donors, with incorporation or reduction of molecular oxygen, another compound as one donor, and incorporation of one atom of oxygen (6); deoxyhypusine monooxygenase activity (1); inositol oxygenase activity (1); all-trans retinoic acid 18-hydroxylase activity (1)
